Organism: Homo sapiens
Source: Gene Ontology annotations
Aspect: biological process
Evidence codes: IDA direct assay

Genes annotated directly (1):
- APOE (apolipoprotein E): involved in, IDA (has input all-cis-docosa-4,7,10,13,16,19-hexaenoic acid) PMID:24345162

GO term: negative regulation of lipid transport across blood-brain barrier
Any process that stops, prevents or reduces the frequency, rate or extent of lipid transport across blood-brain barrier.
Identifier: GO:1903001
Synonyms: down regulation of lipid transport across blood brain barrier; down-regulation of lipid transport across blood brain barrier; downregulation of lipid transport across blood brain barrier; negative regulation of lipid transport across blood brain barrier
Parent terms: is a negative regulation of lipid transport; is a negative regulation of transport across blood-brain barrier; is a regulation of lipid transport across blood-brain barrier
Regulates: negatively regulates lipid transport across blood-brain barrier
